Gene list: GOBP_RESPONSE_TO_STARVATION
Species: Homo sapiens
Database: MSigDB 2026.2.Hs, GO biological process
Description: response to starvation
Exact source: GO:0042594

Members (211):
ACAT1, ADSL, AKR1C3, ALB, AMBRA1, ASNS, ATF2, ATF3, ATF4, ATG14, ATG5, ATG7, ATM, ATXN3, AXIN1, BCAS3, BECN1, BECN2, BGLAP, BHLHA15, BMPR2, BNIP1, CAD, CARTPT, CASTOR1,
CAV1, CBL, CDKN1A, CHEK2, CHKA, CLEC16A, CPEB4, CPS1, DDIT3, DELE1, DEPDC5, EHMT2, EIF2A, EIF2AK1, EIF2AK2, EIF2AK3, EIF2AK4, EIF2S1, ELAPOR1, FADS1, FAS, FLCN, FNIP1, FOS, FOXK1,
FOXK2, FOXO1, FOXO3, FOXO3B, GABARAP, GABARAPL1, GABARAPL2, GABARAPL3, GALP, GAS2L1, GBA1, GCGR, GCN1, GIP, GPR155, HCRT, HFE, HMGCS2, HNRNPA1, HRK, HSPA5, HSPA8, IFI16, IMPACT, INHBB,
ITFG2, JMY, KAT5, KICS2, KLF10, KPTN, KRT20, LAMP2, LARP1, LARS1, LRP11, LRRK2, MAP1LC3A, MAP1LC3B, MAP1LC3B2, MAP1LC3C, MAP3K5, MAPK1, MAPK3, MAPK8, MCU, MFSD2A, MICU1, MIOS, MTMR3,
MTOR, MYBBP1A, NFE2L2, NPRL2, NPRL3, NUAK2, NUPR2, OXCT1, PAGE4, PAK1, PAK2, PAK3, PAK4, PAK5, PAK6, PCK1, PCK2, PCSK9, PDK4, PEX2, PICK1, PIK3C3, PIK3R4, PLIN2, PLIN3,
PMAIP1, PPARA, PPARGC1A, PPM1D, PRKAA1, PRKAA2, PRKAG1, PRKAG2, PRKAG3, PRKCH, PRKD1, PSENEN, RIPOR1, RNF152, RNF167, RPTOR, RRAGA, RRAGB, RRAGC, RRAGD, RRP8, SAMTOR, SAR1A, SAR1B, SEC22B,
SEH1L, SESN1, SESN2, SESN3, SFRP1, SH3GLB1, SIRT1, SLC34A1, SLC38A2, SLC7A5, SMDT1, SNAP29, SNAP47, SP1, SP7, SRD5A1, SREBF1, SREBF2, SSTR1, STK11, STK24, STK26, STX17, STX4, SUV39H1,
SZT2, TBC1D5, TBC1D7, TBL2, TFEB, TNFRSF11A, TP53, TRIM32, TSC1, TSC2, TTC5, TULP3, UCN3, UCP2, ULK1, ULK2, ULK3, UPP1, VAMP7, VAMP8, VPS41, WDR24, WDR45, WDR45B, WDR59,
WIPI1, WIPI2, WRN, XBP1, YARS1, YME1L1, YWHAG, YWHAZ, ZC3H12A, ZFP36, ZFYVE1
